detached
Homo sapiens, Harmonizome dataset GeneRIF Biological Term Annotations

Set type: biological term
Association: gene-biological term associations from literature-supported statements describing functions of genes
Measurement: association by literature curation

Genes (7):
ENDOG, SRC, F13A1, PTK2, BCL2L1, SFN, VIM
